GO term: cholesterol catabolic process
Species: Xenopus laevis
Database: Gene Ontology annotations
Description: The chemical reactions and pathways resulting in the breakdown of cholesterol, cholest-5-en-3 beta-ol, the principal sterol of vertebrates and the precursor of many steroids, including bile acids and steroid hormones.
Identifier: GO:0006707
Synonyms: cholesterol breakdown; cholesterol catabolism; cholesterol degradation
Parent terms: is a cholesterol metabolic process; is a sterol catabolic process; is a alcohol catabolic process
Aspect: biological process
Evidence codes: IEA electronic annotation

Genes annotated directly (3):
- cyp46a1.2.L (cytochrome P450 family 46 subfamily A member 1, gene 2 L homeolog): acts upstream of or within, IEA
- cyp46a1.3.L (cytochrome P450 family 46 subfamily A member 1, gene 3 L homeolog): acts upstream of or within, IEA
- cyp46a1.L (cytochrome P450 family 46 subfamily A member 1, gene 1 L homeolog): acts upstream of or within, IEA
